Factor: LIN9 (lin-9 DREAM MuvB core complex component) (part 1 of 2)
Species: Homo sapiens
Database: GTRD 20.06
Method: at least one ChIP-seq meta-cluster of the factor in the promoter, -1000 to +100 bp from the transcription start site

Bound genes (3938):
GPAM, KHDC4, CDC14B, AATF, LINC01089, COMMD2, ABCB7, RAB8A, TTC21B, NBR1, AC005288.1, TPP2, APAF1, DRAP1, TRIM59, ENSG00000230658, FIZ1, UBE2D2, AC017083.1, FDXR, C22orf46P, WTIP, SASS6, STAM-DT, POLE3,
ZNF268, ZNF107, ACTG1P25, WDR53, VCF2, RNPC3, IFT88, UBE2G2, XRCC3, NDC80, UBA52, APLF, PPP1R12A, CLPTM1L, PGAM5, RNF34, LIN52, VAPB, ZNF703, SIL1, CHCHD2, PAXBP1, AMDHD2, GTF2H3, PIGA,
MORF4L2, NAIF1, LRRC42, RANBP3-DT, MFN2, LMX1B, NUP43, PPP1R14C, ASPM, TMPO, H4C1, ENSG00000259595, CEP55, SHARPIN, ENSG00000267228, ERGIC2, KLF6, MIPEPP3, PITHD1, MAD1L1, ENSG00000258384, THOC2, ERG28, NIF3L1, UBE2F-SCLY,
MGST3, PHF21A, TRMT44, IMMT, SLC25A10, COQ7-DT, AL590787.1, MLH1, WRN, RGMB, NIFK-AS1, SFI1, DDX11, LINC01134, HNRNPH2, KHSRP, H2AC12, REPIN1, CLCN7, PTOV1, RBM28, SPRED1, CRCP, RNVU1-28, BLOC1S5,
PDE7A, MTRF1L, SRSF2, ETFDH, RESF1, CCNB2, RAVER2, SNRPD3, SNORD25, ELMOD3, MIR301B, RPS2, PDCL, CDHR2, GNPTG, STT3A-AS1, TPD52L2, STYX, TRA2B, SKIC2, TOP2A, ZNF260, PXN-AS1, TNKS2-DT, ENSG00000272192,
PPP5C, RECQL, INO80E, SH2B1, SUCLG1, LEMD3, IFT80, MNAT1, ENSG00000228737, NSA2, CEP128, SNRNP200, KDSR, TMEM242, DST, GNS, PLK1, GCNT1, ENSG00000263020, MTREX, ERLIN1, AC010654.1, ENSG00000271853, WAPL, NFYA,
CCT7, ATG4B, RBFA, LINC01572, TEX38, H4C3, PEX10, CEP89, PITPNB, LGALS1, HMGB2, SMG7, UPF2, MOSPD2, STRADA, DTL, PHIP, CCDC15, TMED9, ZEB1-AS1, CDK2, NSD3, ITGA7, ELAVL1, RBM26-AS1,
HDHD5, TMPOP2, MZT1, EZH2, CDKN1B, LANCL1, GLO1, ENSG00000240875, SUPT4H1, ENSG00000272752, ISY1, TTC33, NEK4, PPIL3, PSMA1, TRAIP, TADA2B, PIF1, ICA1L, XPO1, PCBP1-AS1, ELAC1, MAP1A, WIZ, GALE,
ENSG00000271991, ISCU, HEATR5B, NCBP3, ZNF628, TIMM23, UBR7, AK1, SNX5, AC015726.2, METTL15, RRAGC-DT, ANKRD16, TLNRD1, CDK19, LRATD2, GLB1L, ALMS1, LOC124903670, AC134772.1, ERMARD, NT5DC2, CHAC1, TBC1D8-AS1, NOM1,
DDB2, RDH10-AS1, PIGT, PRC1, NAV2, GPN3, TUBB, TMA16, C4orf46, CSRP1, ATF5, CDC25A, IPO9-AS1, NME1, LTBP4, PITX2, HSPA13, TRAPPC1, TBP, MRPS11, SUMO1, STX16-NPEPL1, WDR76, COX8A, FASTKD3,
CENPB, STX18-AS1, SRPK1, HAUS8, KBTBD8, FAM76B, APOBEC3B, RAP2A, GRB7, CCDC57, MDM2, SLC43A2, SND1, HSD17B6, ARMC1, WDPCP, ENSG00000268858, ZNF436-AS1, TMEM63B, RNU2-17P, AC090360.1, CCDC61, MRM2, MRPL46, FGD5-AS1,
TRIM24, AL139288.1, HDAC6, PDIA3, AGFG2, PI4KA, POLN, RMI2, KDM1A, FRAT1, PLEKHM3, RPS6KB1, PFKFB3-AS1, GUCD1, PDCD10, AC093249.2, PPIP5K2, SLC16A7, DHRS11, E2F2, AKTIP, PSPH, ATP5F1E, BRME1, ACAT2,
C2CD3, ENSG00000268870, DDIAS, ENSG00000214826, ZC3H7A, MIR4734, ENSG00000251535, BLVRA, AC090409.1, SUMO3, CXCR4, MTMR12, AP001178.1, TACC3, ASAH1, TRAPPC10, ENY2, PAAF1, CCDC171, MEPCE, RDX, MRM3, RGMB-AS1, MON1B, UBE2C,
CDC25B, ACD, PIGK, GOLGA8A, SLC2A1, PIGZ, ANKRD46, TMEM258, ZNF524, LRRC14, SLC38A12, IRF2, PASK, ID3, H2AZ1, THBS4-AS1, E2F3, LMO7-AS1, GDI2, ENSG00000273269, NSD2, IGF2BP3, GTF3A, SLC25A28, STIMATE-MUSTN1,
NUP62CL, PRADC1, ZNF687-AS1, CDK5RAP1, ENSG00000234775, ENSG00000268400, FBXO8, C9orf43, BIRC2, KIF18A, PARGP1, NCLN, TANGO2, CFAP43, TMEM167A, TTLL5, ENSG00000276528, CCDC25, SLC2A4, EIF3F, SNRPF, RAD54L, SH2D5, LOC105369885, CENPS-CORT,
SPTBN1, PTOV1-AS1, PEDS1, PBK, TDP1, GGH, AL137856.1, DNAAF6, INCENP, ENSG00000256591, VPS33B, XXYLT1, MIR3613, MIR449C, MGME1, AURKAIP1, NUP93-DT, SYNGR4, UQCC5, ENSG00000260565, TTC9C, PKMYT1, NCAPD2, ENSG00000255254, SRSF3,
MIF4GD, ENSG00000228144, NAA40, AC011466.1, DGLUCY, AL353771.1, TBC1D14, OSGEPL1, USP30, SNRNP40, CDKL3, CNTROB, SMPD4, F11R, PROSER3, ERI2, SPAG9, WDR36, SRSF1, RNA5SP146, UNG, GABARAP, PSMC2, ZNF785, AC004156.1,
SNRPA1, RANBP6, TSR3, ZNF66, ZNF724, FBXL5, TEX14, EXOSC6, BTG1, MED26, ZNF672, PSMC3IP, ARHGAP11A, TTC32, OIP5-AS1, SLC2A1-DT, KLF5, HPS4, ENSG00000267002, UCHL5, NELFB, OGG1, MCM4, HP1BP3, ALG10,
CCNB1, PTMA, CCDC85C, FGD4, ACTA2, XBP1, APEX1, FRG1-DT, HSPA14, STAM, CDC42EP4, CLUH, TOPBP1, CCNE1, CUL3, PGD, ORC1, MRPS18B, AL117332.1, NUP54, RAD51C, ENSG00000226200, MRPS25, MAP3K9-DT, CBX5,
RFC1, MMAB, ENSG00000277782, PA2G4, MTHFD2, FREM2, HNRNPK, INO80B, TTL, FRMD8, OSBPL3, MOB4, NDUFS7, MIMS1, USP37, OSGEP, ASCC3, LENG1, CRAMP1, RN7SKP114, ENSG00000262728, MEIS2, ZNF436, RNF227, CENPO,
SPIN1, HSPA2, NENF, SMTN, RBBP4, FAM20C, NET1, MFSD12, MIS12, COQ7, ENSG00000265818, APOOL, ADAP2, CIAO2A, HAT1, PLGRKT, XRCC1, YOD1, TRIM69, CCNF, EDA2R, RPS6KA5, VTRNA1-1, PARD6B, SYCE2,
ORC2, FBXO5, ARID3B, RNU6-592P, AL162386.2, CCDC77, SESN1, C5orf34, TIA1, IGFLR1, GATC, DUT-AS1, ZNF619, RRP1B, AL160313.1, TAF11, SCAPER, RAPGEF6, SPATA41, ENSG00000279753, MORC4, CEP83, AP001437.1, DHX35, MRPL57,
TNFAIP3, ADAT2, LRRC28, CDT1, TPX2, CDC7, SNRPF-DT, PCAT19, DNAJC9-AS1, ORC6, RPP14, DERL2, HMGA2, UBE2S, MCM9, EIF3H, CNOT3, GRWD1, MIR4479, AKAP12, ULK1, HTR5A, CISD1, ENSG00000214796, ZNF45,
RBL2, METTL18, AC009163.7, ENSG00000141858, RNF26, TXNDC9, CLASP1, PKP4, GART, PCNT, JRKL, GATAD2A, SLC25A40, AF111167.1, POLE2, ZNF568, DCP2, CDKL1, NAA38, RABAC1, HOXA1, H4C4, KNSTRN, TRIP10, IRAK4,
LOC101929408, KITLG, ZAR1L, MPHOSPH8, CENPS, TAF1A, LARS1, DERA, HPF1, AL031665.2, MAML1, LRRC20, ZNF595, AC015849.2, ATAD3A, MIS18BP1, CNOT1, DEPDC1-AS1, RSF1, MORC3, CDC20-DT, SLC12A2-DT, MRPL16, PKNOX1, SLC38A2,
UBC, RGS5, MIPEP, RPP30, UIMC1, HELLS, HNRNPH1, MTRFR, CAB39L, SMAD4, UBALD2, RAD9A, CHFR, TUSC1, LIG1, INSIG1, LOC100288637, PRKCH, ANKRD9, CEP135, PEX14, JPX, RPL23AP82, DNAJC9, HAUS7,
ZBED8, SAMD11, FANCM, BOLA1, RTEL1, HSF2, TSPYL2, AC233992.3, PTGR3, EIF2B3, RHNO1, RCC1, ZNF141, RAD21, KCTD21-AS1, RTBDN, MRPS21, PPM1K, HNRNPUL2-BSCL2, H1-10, PPHLN1, HNRNPUL2, MSX1, ZFP36L2, MELK,
HNRNPAB, TOP1, ANKRD40, C1orf159, RAVER1, ENSG00000268364, RBM26, GPC1, ELOA-AS1, TTC31, LRR1, CDC20B, ENSG00000272562, TAF1A-AS1, RBM39, STMN1, YJU2, CYP1B1, NAP1L4, PBX3, PARG, SAE1, SHQ1, SLC4A2, CFAP184,
LSM4, CENPN, DIABLO, CPSF1, ENSG00000253618, TTLL4, GON7, EPCIP-AS1, SMIM12, NPHP1, POLH, ID1, ENSG00000236021, ENSG00000188223, TPRKB, HNRNPDL, RPA1, PCID2, HARBI1, SLC43A3, TM9SF2, SLC38A2-AS1, EMC1-AS1, VPS45, ZNF544,
AL592494.2, SPRTN, C2orf69, ENSG00000228175, PUS7L, PDIA4, MRPS18C, LLPH, PPARD, IER5L, ATP6V0A2, ENSG00000258539, LMO7, PCP4L1, TMTC1, SNIP1, TRIP4, ENSG00000231566, WDR90, POLG-DT, AC011445.2, AL161756.1, PHAF1, TTF2, TUBD1,
ADGRA2, GLMP, TTC12, C19orf48P, CSGALNACT2-DT, NFIA, RAD52, KANK1, SON, C16orf95-DT, LOC105369147, CDC20, TUSC2, H2AC17, DLG3, GNAS-AS1, PPP1R7, CALM3, THYN1, SAP30-DT, EMSY, RTCA, ZBTB49, FKBPL, FGFR2,
SYNCRIP, ESR2, KIF18B, CTNNBL1, POLR1A, IRX1, PLEKHA1, EPB41L2, RAF1, PSAT1, PIAS4, HMBOX1, RETSAT, DNAJC11, TINAGL1, ENSG00000262481, ENSG00000279584, GNG7, ENSG00000255439, ASNSD1, CATSPER2P1, ENSG00000276784, PI4K2B, IWS1, KIF21A,
PFKM, C12orf75, MPHOSPH9, AL356441.1, DUS1L, MIR933, NSFL1C, PANK1, KMT5B, OSBPL8, BMF, SATB2, ENSG00000260156, THAP12, SNHG11, CKAP2L, ANLN, TEX10, SART1, SIAE, MIR210HG, SPTLC2, PIGG, AC117394.2, PSPC1,
ANAPC4, RIC8A, NAGK, EXOC4, MLXIP, CCDC146, ENSG00000272693, SLC30A6-DT, SEPTIN7P2, ZNF267, EPOR, MVK, WDR45, FAM151B-DT, ENSG00000250253, CCDC82, CCNC, NDUFB6, NUTM2B-AS1, OPA1, MTFR2, COTL1, CCP110, ARL2-SNX15, UGGT2,
FIP1L1, ZNF337-AS1, ENSG00000268744, RBM14-RBM4, KAT6A, ERP29, CYC1, KLF11, GNB2, NOXA1, ADPGK, RFNG, EMX1, HTD2, KDM4D, UQCC6, CCDC88A, MPP2, SGO2, PLEKHG3, RHEB, CCNO, OBI1, WBP11, NSUN3,
CHSY1, ASXL1, PPP1CC, DCAF16, MAPRE1, FBH1, NXT1, MYO5C, SOD2, ENSG00000273217, MMS22L, DIAPH3, SLC39A1, METTL21A, NUP107, SAR1B, PEX19, PPP5D1P, RPS16, SGMS1, ORMDL1, FAM111A-DT, R3HCC1, INTS4, VRK1,
CCDC148, TUBA1C, LINC00886, RNF38, LTN1, TRMT61B, DCLRE1C, CCM2, TMBIM4, ANAPC1, MAP3K14, NOL11, MCM7, TTF1, KNTC1, PNN, GEMIN2, ENSG00000227671, SACK1D, HDHD5-AS1, ABCB8, RRM1, ENSG00000248092, ENSG00000230641, CSGALNACT2,
CDKN2C, ENSG00000213904, TCEA1, MIR210, MTHFD1, NPLOC4, KCNAB2, SNORD54, TRAF2, KHK, STIP1, ENSG00000270607, PIK3R3, SYT7, NGDN, DCXR-DT, BRAT1, ZMYM1, ANP32B, RN7SL198P, C2orf42, ENSG00000258101, HCFC1, KPNB1-DT, RNASEH2A,
HMGB3, ENSG00000226819, PKM, IGF2BP2, VPS35, MADCAM1, DARS2, TFAP4, OTUD4, XPO5, LAS1L, MSH5, MZT2A, IFT74, C5orf24, VPS26B, UBP1, PHF19, DCLRE1B, SLC25A3, INTS1, FCHSD2, CENPW, MAT2A, METTL2B,
GTF3C2-AS2, ZNF850, PALS1, DYNLL2-DT, PHGDH, CHEK2, ROCK2, ENSG00000283590, HMG20B, AKAP7, CORO6, PLEKHF1, LSG1, KLHL25, LINC00472, TENT2, BRF2, TMEM201, ZNF445, GPR180, CFAP20, VTA1, TONSL, RBBP7, ATF7IP,
SEPHS1, DYNC1LI2, DSN1, CETN3, SPDL1, DLEU2, ZKSCAN8, DROSHA, TSPAN10, NCAPH, BRIX1, GTPBP3, POU2F1, DRC9, CLDN1, HSPB6, LINC00471, CIC, EED, RANBP3, SNX1, BRCA1, FANCA, ANAPC10, TRAPPC2B,
SH3BP1, AARS2, TRMT13, ITGAE, TIFA, LAMP1, OSGEPL1-AS1, RRM2, GDPD5, ARK2C, ZBTB16, ENSG00000263063, RNF214, WDR11-DT, ENSG00000270332, STARD7, ACYP1, LOC730098, UBAC1, WRNIP1, ALG8, RNPS1, MICU1, ENSG00000273015, TRIP13,
ATP2C1, FBXO34-AS1, ERGIC3, ENSG00000233203, NAF1, CALR, KDM8, RNF141, DNAJC8, ANAPC11, FRG1HP, ZSCAN16, AC025766.1, TRIR, USP14, FHIP1A, FHOD1, TOE1, FOXL1, NDUFS1, MCRIP2, PLA2G15, NLGN2, DIDO1, SPRY2,
ZC3H13, C11orf68, ENSG00000272980, ENSG00000256966, AC010333.3, CREBZF, ENSG00000245322, TOP3B, PDXDC2P-NPIPB14P, CNTRL, ENSG00000204860, ENSG00000176124, HOXA4, LOC101927572, FAAP24, SSNA1, DSCC1, ATPAF1, SETDB2, TK1, MIA3, MRPS31, ZW10, CENPA, MANF,
CCT6A, MAD2L1BP, HERC1, TROAP, TUT7, MTF2, DBF4, CEBPG, DCUN1D2, LSM8, FOXK2, CYB5R5, ENTPD1-AS1, CIP2A, LOC100507250, PLAUR, UBE2D3, ENSG00000243479, HINFP, POP7, C1orf35, CHEK1, CRY1, LBR, INO80C,
ZNF236-DT, ISLR2, CPT2, PPP3R1, ATAD2B, ZNF266, CCNA2, BTF3P14, REV1, MPST, PALB2, MALT1, ALDH1A3, TLE4, CEP112, RPS7, TSPAN15, PMAIP1, ENSG00000267334, FIGN, SRSF6, ENSG00000158169, EME1, SLC25A35, STOML1,
ESYT1, EDC3, PNRC2, TTLL12, AEN, HNRNPA1, CHTF8, GAPDH, RNU6-1276P, PSMG3-AS1, FADS2, IL23A, KLHL27, ADHFE1, ASPHD1, MCM3, RFWD3, PCSK7, ENSG00000203441, SCML1, DHRS1, ZNF638, VPS25, FAR1, RLF,
SRD5A3-AS1, ENSG00000245281, CDR2-DT, ENSG00000228201, PAN3, NT5M, GBA1, ENSG00000244573, PSME2, SINHCAF, SLC45A4, ACTN1, RIMOC1, XPC, KPNB1, SYNE2, AC010913.1, FAM227A, PCLAF, GNA11, FJX1, MIR4674, ZBTB9, ZNF184, ENSG00000256100,
CEP68, UBE2V2, PRR14L, POLG, GTPBP2, MAEA, AFMID, INO80B-WBP1, TNPO2, CISD2, NHLRC2, FOXM1, AL449266.1, AKAP1, LMNB1-DT, RPL9, CWC27, LIPT2-AS1, AC002310.2, SSBP2, IFIH1, AL663074.1, ULBP2, SUGT1, LSM1,
CDC26, RAD51AP1, CDCA5, CALM1, ERI3, ZNF721, EIF2AK3-DT, TIGD3, SPICE1, ENSG00000260342, MAD2L2, ANAPC2, URB2, TMBIM6, COPS8-DT, INPP5B, AC009118.2, PGRMC2, MAST4, ENSG00000229291, RAB11FIP5, RAB23, UACA, R3HDM1, HGS,
PCF11, ENSG00000256206, CENPI, SMC1A, METTL4, CUL4A, ENSG00000215790, PFN2, TERT, TEX2, SLC35D2, DEPDC5, POLR2J3-UPK3BL2, AL353708.1, ENSG00000269533, YPEL1, PLEKHJ1, ZNF850-DT, KIF4A, CASP8AP2, ENSG00000267140, SEC31A, FOXC2, DPYSL3, TRABD-AS1,
ACAD9, ENSG00000246250, ARL4A, VASH2, WDR24, RPS23, NUP93, CDC23, TSN, ENSG00000231304, PDXP-DT, INSR, ENSG00000229715, MATN3, KIAA0825, E2F1, MSH3, ZNF821, LOC127814295, PP12613, CCDC14, CCHCR1, MRTO4, ANGEL1, ENSG00000216775,
STK16, GGNBP2, MIS18A, NOSIP, RBBP6, GPR137C, NUP50, ZNF653, TRNAU1AP, SPCS2, GTPBP1, HNRNPA2B1, HERC2P2, EXOC5, PI4K2A, NSMCE4A, ADAT1, COX18, IRS2, RIF1, ENSG00000259316, ZNF649, NPC1, XRCC2, FOXP1,
SNAPIN, KIF20B, SYVN1, GCA, PSMD7-DT, ZWINT, YTHDF2, MAZ, CCNP, THAP9, P3H4, NEK2, PTPN21, LLPH-DT, RPN1, ZNF214, MRPL37, MSH2, TNKS, ENSG00000255508, TES, Z93930.2, MND1, TALDO1, SAP30L-AS1,
NUP35, PHF1, SHC1, LGMN, ARID1A, RNF167, ARHGEF39, MITF, RYK, CENPT, LRRC57, LYPD6, SAAL1, HSPA2-AS1, POLR3E, NF2, HEATR1, PSMF1, INIP, NUDT1, ENSG00000257155, LMNB1, ENSG00000245904, KIF5B, PSRC1,
AL158211.3, TEFM, SLC25A19, LCMT1-AS1, LOC105371083, ENSG00000249650, DHTKD1, FANCE, TIAL1, PEX3, ATG12, GGCT, GPR89P, ODF2, HNRNPR, GGCX, RITA1, SNHG7, MRPS31P5, FGF9, NELFE, CCNJ, SMG9, VPS29, AL596094.1,
POC1A, CHMP4B, TCTN2, TMED5, BRIP1, ETFB, C9orf40, CASP3, ING2, MCFD2, PDXDC2P, RBM45, ENSG00000255568, AC105137.2, PRNP, TIMM23B, INTS14, ZNF782, ICMT, KATNAL1, CEP350, HMGN2, PPP1R10, ZNF503, BUB3,
ENSG00000235013, AKR1B1, CNOT8, ZNF787, DNAJC2, SLC9A6, ERMP1, C1orf174, SIVA1, RO60, WAPL-DT, ENSG00000260404, DHRS4-AS1, MCM3AP, ZNF547, CCDC28A-AS1, ADK, ARL13B, DDX55, AC004895.1, METTL26, HELZ, MIR762HG, SCAF1, KLC2,
TTC41P, LOC100996660, AC007250.1, HDGF, ABHD12, ARL6IP6, ZNF644, SRGAP2C, LRRC45, AC092944.1, NABP2, NHERF1, RFX2, C5orf22, AL162171.1, GLRX5, CAPS2, SLC16A1, ERFE, CLDN16, TRIM23, TIMM13, RPRD1B, PFAS, LINC01547,
GLTP, ZNF37A, SNRNP27, HSPE1-MOB4, BRWD1, HAUS4, TPRA1, KIFBP, POLA2, RRP7BP, SFT2D2, ZNF829, ZC3H6, DDX54, MED30, KIAA0232, SNU13, CAPN10, DBR1, BCS1L, GAS2L3, MAF1, ZNF784, SELENOOLP, CIT,
RUMY1, PSMD14-DT, ZRANB3, PANK4, MRE11, MPDZ, ATP2A1-AS1, RNA5SP304, ZNF239, KMT5A, GARS1, FHDC1, CKS2, CCDC71L, SIPA1, ATIC, ZNF519, AP1S2, MRFAP1, PARPBP, KLHL7, KAT7, ZNF613, RFC3, TAOK2,
TXNDC16, LNCOC1, BMAL1, AC026785.3, VAMP8, RGMA, CCNG2, ACSL3, PPP1R35, BRCA2, LCMT1, ATAD3B, ATF6-DT, FEN1, CLASP2, DHX8, GPX4, CD9, REEP6, ENSG00000282836, ING2-DT, RPN2, CDCA7L, FAM161A, CBX7,
THBS1, ARHGEF11, MKI67, TRIM37, UNKL, ENSG00000272524, PRPF38A, PPP2R5E, TTPA, SUV39H2, CNTLN, ENSG00000255513, COPRS, CDIN1, ENSG00000180071, ALG3, REPS2, DDX21, TICRR, MPV17L2, MMD, ENSG00000227543, KANSL3, PNPLA8, CRKL,
ARHGAP19-SLIT1, ENSG00000260000, ENSG00000277602, MED13L, CDC42SE1, PRIM1, SLU7, WDFY1, TRMT2A, SOCS1, PUM3, SLC25A42, CDR2, SLC35A3, POLR2J4, LLGL2, AKAP11, ENSG00000267740, ENSG00000270504, ENSG00000268133, RAD51B, ITGB3BP, MZT2B, RELCH, NR2C2AP,
LNC-LBCS, TYMS, PNO1, HROB, SLC25A17, NUF2, SNRPE, NUP50-DT, RPA3, SH3GL1, VPS51, SRRD, IKZF2, MRGBP, ANAPC5, SURF4, CNIH4, LPXN, ENSG00000260874, LETM1, INKA2-AS1, PRCP, SLC25A25, TSNARE1, STAT1,
IMP4, AARS1, OARD1, TLCD3B, SNAP23, LOC101927687, ATXN2L, RPL26, ARPC1A, DCAF1, ENSG00000254732, TMEM255B, SPA17, TRIAP1, PNPO, USPL1, PTMS, VANGL1, PRKCSH, HMGN1, TMEM70, ENSG00000263809, TFDP2, AL355075.4, SEPTIN2,
FBXO24, AC009133.4, MLLT3, AL662844.4, TRDMT1, ENSG00000272556, H3C12, TMEM160, SNHG5, MTR, MAGOHB, MYC, DEPDC1, MNS1, MYO19, EXOSC3, CCSAP, AUNIP, HNRNPLL, MFAP1, RCN2, GEN1, LRRCC1, FAM185A, SMAD2,
CACYBP, SMIM14-DT, MORN1, MYBL2, PLPP5, CMPK2, DESI2, SMAGP, CEP85, ENSG00000258325, TJAP1, FAM111A, AAR2, ZNF85, AC118553.1, NUP214, IQGAP3, XPNPEP1, ZNF513, TAF6, SLC38A6, LINC00629, ELOC, GPSM2, CHLSN,
ZNF488, LOC105372480, H3C7, SCAF4, LINC00680, DPP9, ESYT2, ESRP1, TXLNG, DUSP4, ATL3, AHCTF1, TOMM70, PHRF1, SMG5, LOC105372295, ATG7, LNPK, GTF2H2C, SEZ6L2, BAZ2A, CEP78, POLD1, RELL1, PEMT,
ZC3H14, HASPIN, ING1, CNNM2, RSRC1, NOP16, MSH6, BIRC5, CCDC163, SSR3, XRCC4, KIF2C, MKRN2, RCL1, RASSF1-AS1, ULK2, CDCA4, PHPT1, CLN6, ING5, UBAP2, TSLIG1, BCL2L12, TMEM50B, HDHD3,
ADORA1, DNM2, SAXO6, CCDC150, NUCKS1, MCM8, WHAMM, CEP76, DMTF1, ABCA7, VPS36, CEP120, TBCCD1, USP5, NTN1, GTSE1-DT, NAA16, FAABTP, C16orf95, ARHGAP11B-DT, MTOR, DUSP6, HCCS-DT, FBXO4, KDM3B,
GTF2IRD1, DSTN, TGIF1, ENSG00000272853, OSBPL9, RBSN, MROH8, DDX50, OXCT1, TRIM45, IER2, POLE, THUMPD3-AS1, AIRIM, PIAS1, KDM2A, RNU7-27P, HJURP, IER5, ENSG00000229582, TNPO3, ENSG00000280032, HINT3, HAVCR2, CDK1,
TAF4B, B4GALT6, UBE2F, CREBRF, THOC3, ZNF609, ENSG00000242337, ALDH7A1, PSMD10, PLCXD1, SETD6, ARL2, SMC2, GRK6, LRP2BP, GTF2E1, PCDH9, CA5BP1, PSMA6, TACC1, HINT2, AC006449.6, ENSG00000282827, HAPSTR1, YEATS4,
RAD21-AS1, RPL27, H2AZ2, UBL7-DT, ENSG00000120709, STIM1, IST1, MAFG, MRPL13, CNOT12, ZCCHC8, KIF2A, ABRACL, AC098934.4, P4HB, AC091271.1, NPTN, LRRC49, ZNF675, ZFP91, LENG8, EIF3D, IDH1, MFSD11, STAG1-DT,
USP42, H3-3B, SAP30L, STK17B, HEMK1, USP9X, VGLL4, FBLN1, MID1, SMC4, NDE1, ARF6, PAQR4, COMMD10, SNHG12, STKLD1, PELP1, TEX30, CARD8, PPP2R5B, TMEM147, PCBP1, ZNF451, CCT8, PPP6R3,
KMT5C, TZMP1, MARCKS, SHKBP1, VMA22, PTGER4, HMCES, PGAP3, FLNA, NOC4L, EPM2AIP1, HSPA12A, FST, RFC4, PC, CPAP, SHMT1, NFAT5, AC093503.1, RAD18, PIP4K2B, PLAGL2, CTDSPL2, RAB5A, HEATR5A-DT,
ESCO2, CSNK1E, ELP4, PURG, SFR1, ZNF680, FOXRED2, BAZ1B, ACTN1-DT, MRPL18, DEPDC1B, MUTYH, BLOC1S3, ENSG00000253695, SNORD26, TMT1A, SARAF, SORT1, AC145285.6, BRD9, H2AC11, PACSIN2, MRPL14, RPS29, ZGRF1,
MMACHC, MGA, ENSG00000254854, CYB5D1, TERC, PPCDC, PNPLA4, NDUFA11, UBAC2-AS1, C7orf57, TIPARP, PFKP, ENSG00000260778, ZNF83, ALYREF, NHLRC3, TMPO-AS1, LMF2, DUT, POLR3K, FBL, MELTF-AS1, LOC107985532, FIRRM, NDUFAB1,
FLJ33534, RDM1P5, CDK4, GEMIN5, AMIGO1, DNAJB1, ENSG00000214439, MRPL17, ZNF689, ENSG00000255198, EIF2AK3, ATG2A, BRD3OS, INSIG1-DT, SLC39A13, CSE1L, TMEM150A, IARS2, HSPE1, NUP205, FAM24B, ZNF33B, SNRPB, CDKN3, KAT8,
CBX3P2, VSNL1, CCDC167, SLBP, CSE1L-DT, ZFP30, PXMP4, AFG2A, STX18, RDM1, DLG2, UBE3D, TCP11L1, HADH, MORF4L1, WEE1, PTTG1, ENSG00000223745, SLX9, UQCC3, HILPDA, SERBP1, NASP, CREB3L4, PHF5A
